# nuclear glucocorticoid receptor binding (GO:0035259)

Organism: Homo sapiens
Source: miEAA, GO Annotations indirect mature

microRNAs (204):
hsa-miR-92b-3p, hsa-miR-3617-3p, hsa-miR-215-3p, hsa-miR-26b-5p, hsa-miR-1229-3p, hsa-miR-6834-5p, hsa-miR-500a-5p, hsa-miR-199a-5p, hsa-miR-124-5p, hsa-miR-19b-3p, hsa-miR-106b-3p, hsa-miR-2392, hsa-miR-342-3p, hsa-miR-423-5p, hsa-miR-6838-5p, hsa-miR-374a-5p, hsa-miR-5011-5p, hsa-miR-28-5p, hsa-miR-6738-5p, hsa-miR-496, hsa-miR-33a-5p, hsa-miR-526b-5p, hsa-miR-5194, hsa-miR-372-3p, hsa-let-7d-5p,
hsa-miR-5696, hsa-miR-93-3p, hsa-miR-335-3p, hsa-miR-374b-5p, hsa-miR-302d-3p, hsa-miR-5580-3p, hsa-miR-4311, hsa-miR-15b-5p, hsa-miR-217-5p, hsa-miR-198, hsa-miR-520f-5p, hsa-miR-4267, hsa-miR-369-5p, hsa-miR-4762-5p, hsa-miR-3675-3p, hsa-miR-195-5p, hsa-miR-6877-3p, hsa-miR-664b-3p, hsa-miR-142-3p, hsa-miR-155-5p, hsa-miR-4776-3p, hsa-miR-3620-3p, hsa-miR-145-3p, hsa-miR-18a-5p, hsa-miR-30a-3p,
hsa-miR-4703-5p, hsa-miR-3942-3p, hsa-miR-153-5p, hsa-miR-5087, hsa-miR-190a-3p, hsa-miR-150-5p, hsa-miR-19a-3p, hsa-miR-2113, hsa-miR-548n, hsa-miR-2053, hsa-miR-15a-5p, hsa-miR-1277-5p, hsa-miR-93-5p, hsa-miR-2052, hsa-miR-7157-5p, hsa-miR-323a-3p, hsa-miR-107, hsa-miR-3920, hsa-miR-1265, hsa-miR-651-5p, hsa-miR-758-3p, hsa-miR-193b-3p, hsa-miR-3617-5p, hsa-miR-10b-5p, hsa-miR-1276,
hsa-miR-34a-5p, hsa-miR-16-2-3p, hsa-miR-30d-3p, hsa-miR-143-3p, hsa-miR-4668-3p, hsa-miR-124-3p, hsa-miR-4766-3p, hsa-miR-548c-3p, hsa-miR-5196-5p, hsa-miR-34a-3p, hsa-miR-4659a-5p, hsa-miR-6819-3p, hsa-miR-410-3p, hsa-miR-5692c, hsa-miR-641, hsa-miR-186-5p, hsa-miR-501-5p, hsa-miR-330-3p, hsa-miR-6862-3p, hsa-miR-182-3p, hsa-miR-29a-5p, hsa-miR-324-3p, hsa-miR-5100, hsa-miR-208b-3p, hsa-miR-6784-3p,
hsa-miR-548as-3p, hsa-miR-6793-3p, hsa-miR-424-5p, hsa-miR-24-3p, hsa-miR-195-3p, hsa-miR-4777-3p, hsa-miR-660-5p, hsa-miR-4464, hsa-miR-28-3p, hsa-miR-32-3p, hsa-miR-3657, hsa-miR-4659b-5p, hsa-miR-205-5p, hsa-miR-34b-3p, hsa-miR-6828-5p, hsa-miR-186-3p, hsa-miR-586, hsa-miR-3151-3p, hsa-miR-5701, hsa-miR-3192-3p, hsa-miR-200a-3p, hsa-miR-22-3p, hsa-miR-6728-3p, hsa-miR-3163, hsa-miR-8063,
hsa-miR-590-5p, hsa-miR-6734-5p, hsa-miR-1226-5p, hsa-miR-4310, hsa-miR-6865-3p, hsa-miR-29b-1-5p, hsa-miR-196a-5p, hsa-miR-17-5p, hsa-miR-491-5p, hsa-miR-129-5p, hsa-miR-579-3p, hsa-miR-20a-3p, hsa-miR-32-5p, hsa-miR-1914-3p, hsa-miR-23b-5p, hsa-miR-638, hsa-miR-18a-3p, hsa-miR-499a-5p, hsa-miR-23b-3p, hsa-miR-4669, hsa-miR-3184-5p, hsa-miR-8485, hsa-miR-145-5p, hsa-miR-6511a-3p, hsa-miR-590-3p,
hsa-miR-4699-3p, hsa-miR-335-5p, hsa-miR-33b-5p, hsa-miR-598-3p, hsa-miR-142-5p, hsa-miR-206, hsa-miR-6079, hsa-miR-5590-5p, hsa-miR-654-3p, hsa-miR-5692b, hsa-miR-1258, hsa-miR-208a-3p, hsa-miR-1289, hsa-miR-7515, hsa-miR-562, hsa-miR-3942-5p, hsa-miR-4528, hsa-miR-324-5p, hsa-miR-4747-5p, hsa-miR-369-3p, hsa-miR-520a-5p, hsa-miR-4729, hsa-miR-3154, hsa-miR-148b-3p, hsa-miR-656-3p,
hsa-miR-19a-5p, hsa-miR-4748, hsa-miR-134-5p, hsa-miR-19b-1-5p, hsa-miR-648, hsa-miR-3908, hsa-miR-133a-3p, hsa-miR-708-5p, hsa-miR-497-5p, hsa-miR-19b-2-5p, hsa-miR-196b-3p, hsa-miR-9500, hsa-miR-4789-3p, hsa-miR-30e-3p, hsa-miR-615-3p, hsa-miR-140-3p, hsa-miR-525-5p, hsa-miR-1245b-3p, hsa-miR-671-5p, hsa-miR-6511b-3p, hsa-miR-16-5p, hsa-miR-1250-3p, hsa-miR-3529-3p, hsa-miR-92a-3p, hsa-miR-103a-3p,
hsa-miR-5591-3p, hsa-miR-583, hsa-miR-4290, hsa-miR-23a-3p
